interleukin-7-mediated signaling pathway
Homo sapiens, miEAA, miRPathDB GO Biological process mature

microRNAs (4):
hsa-miR-221-3p, hsa-miR-146a-3p, hsa-miR-223-3p, hsa-miR-29b-1-5p
